# peptic

Organism: Homo sapiens
Source: Harmonizome dataset GeneRIF Biological Term Annotations
Set type: biological term
Association: gene-biological term associations from literature-supported statements describing functions of genes
Measurement: association by literature curation

Genes (28):
ABCB1 ADA ATP4A CCL5 CISD2 CRP CXCL8 CYP2C19 GZMB HRAS HSPA2 IL10 IL12B IL17A IL1B IL1RN LDHA MIF NOD1 PPARG PTGS1 SCT SLCO1B1 TGFB1 TNF
TP53 TREM1 UGT1A6
